Compound: AMINOPHYLLINE
Species: Homo sapiens
Database: DGIdb

Targets (10):
- ADORA1 (adenosine A1 receptor): inhibitor; ChEMBL
- ADORA2A (adenosine A2a receptor): inhibitor; ChEMBL
- ADORA2B (adenosine A2b receptor): inhibitor; ChEMBL
- ADORA3 (adenosine A3 receptor): inhibitor; ChEMBL
- PDE3A (phosphodiesterase 3A): inhibitor; ChEMBL, TTD
- PDE3B (phosphodiesterase 3B): inhibitor; ChEMBL
- PDE4A (phosphodiesterase 4A): inhibitor; ChEMBL
- PDE4B (phosphodiesterase 4B): inhibitor; ChEMBL
- PDE4C (phosphodiesterase 4C): inhibitor; ChEMBL
- PDE4D (phosphodiesterase 4D): inhibitor; ChEMBL
